Gene set: membrane-bounded organelle (part 4 of 4)
Species: Homo sapiens
Database: Harmonizome dataset LOCATE Predicted Protein Localization Annotations
Description: Organized structure of distinctive morphology and function, bounded by a single or double lipid bilayer membrane. Includes the nucleus, mitochondria, plastids, vacuoles, and vesicles. Excludes the plasma membrane. (Gene Ontology, GO_0043227)
Link: http://locate.imb.uq.edu.au/searchpages/HumanGO:0043227.shtml
Set type: cellular component
Association: protein-cellular component associations by sequence similarity to localization sequences
Measurement: association by computational motif search

Genes, continued:
GLYATL2, EIF2B5, MAFG, MKNK1, DQX1, MSH5, LGI1, HBS1L, SLC11A1, MED19, ADTRP, ORAI2, CCM2, ATP6AP1, ARHGEF2, NUP205, AAMDC, ETFA, LOC644058, GSDMA, CLEC4M, NRG1, MIEF1, RAI14, SELENOV,
PYGO1, CD276, CCT8, ILF3, PYROXD2, DYNC1LI2, RASL10B, CYP2A13, NIF3L1, LOC390998, GIMAP2, CMTM2, EXPH5, GOLGA8K, PAK3, GAB3, APC2, IRX5, HMGN1P36, MYSM1, CSTL1, LOC102725035, PACS1, RAB39B, ARHGAP10,
CYB5R3, EPS8, EGR1, FAM221B, PLXNB1, PDZD9, PRDM15, DPP7, CEACAM3, G3BP2, DESI1, CELA3B, AKAP12, B4GALT3, PI4K2A, PDCD2, QTRT2, DRAM1, NDUFV3, PRR16, SCAF11, FMO9P, RPS10P15, GRHL2, ANKRD35,
LOC645553, LCN10, OVOL2, RPL19P9, ICE1, GARIN1A, SNAP23, KAT6A, MYH2, DUXA, NBPF11, KIAA1958, ROCK2, SELENOK, METTL25, OPRL1, SLC35E2B, ARL3, FOXN3-AS1, AGPAT4, GGT8P, LOC650157, RET, LYSMD4, FTCDNL1,
PAX8, COPE, TAFA3, PMCHL2, FXYD5, ATP5PO, AIM2, ADSL, HOXB3, FNIP1, PTGR1, SCRN2, FAM53A, LDB3, DDX50, OSCP1, NXF4, SEM1, GALNT7, CDSN, SAPCD1, GAL3ST2, C11orf91, BCRP1, GNS,
EAF2, RRM2, SNX12, ADAD1, RBM14-RBM4, HSD11B1L, CRTC3, DAG1, RYR1, H6PD, ETV6, GPR137, ARMC5, HPS1, ADARB2-AS1, MYL3, LRPPRC, CDCA4, SLC2A11, EBF4, HMGN1P38, NIPBL, GAPT, BARHL1, CHST3,
HMGN2P7, ANKAR, FBLN1, OTOP1, RXRB, GSK3B, LINC01446, LEPROTL1, ABCC12, RPS26P35, NALCN, FAM89A, SBK1, GPR107, HLA-E, GRIK2, CBX8, BCAS3, FAM90A16, FEM1A, NUDT10, RBM11, SLC25A18, PGBD2, CADPS2,
ADGRE4P, C5orf22, COMMD7, CEP44, CT62, PSMA1, CYP2B6, SMPD2, FAM201B, FBN1, ACAD11, ING2, CEP295, MTCL2, LYRM1, PPP1R15B, PARP3, CSNK1D, HERC6, SAXO4, LINC02875, ATG13, PTGDS, CFAP73, MIDEAS,
ALS2CL, PLIN1, GRB14, SHCBP1L, IFT27, CDRT15L2, BCS1L, PLEKHH1, NR1D1, C10orf53, NCMAP, PLOD2, MNT, RADX, CPTP, C12orf56, HHCM, DAZL, PLEKHM1P1, COLGALT2, RABGEF1, OAF, MEIS1, C20orf96, ABCC10,
CD300E, SMAD6, CCDC62, KIRREL3, ARHGEF10L, PNPLA10P, CNTNAP3B, PTPN7, ISCU, MYL5, LSM3, RPF1, NSA2, BLOC1S5, PCDHGA2, LYPLA2, KRT76, LARP7, ABHD16B, PYY2, SH2D4B, CYP2C8, CD200, PRR13P5, CABP2,
POLQ, RRAGA, RNASET2, PSMA7, DTYMK, MMS22L, OMA1, MAPK14, RPL18A, RCOR3, LOC646674, KRT15, KAZALD1, ITGA2B, RMDN2, PSMB11, SLC35A4, AP1AR, EFR3B, ATXN1L, IRS4, PAQR3, FITM1, NDC80, RBM7,
PTS, HCG4, FLJ31945, MTHFD2, LAMTOR2, NOL7, RNASEH1, DTD1, PHB2, SDR39U1, RBM12, RNF126, FAM225B, ASPHD1, CALHM6, RPF2, HEPH, AQP4, H2BC12, CC2D1A, FLG, LORICRIN, CCDC102B, RAB4A, RAPH1,
DCAF10, ATP5F1B, RECQL5, RBM3, HAGHL, HNRNPUL2, PDHA2, APCS, PDZD7, CDX2, ODR4, BAHD1, MSS51, SNTA1, RAB39A, CFAP410, ADM2, COG1, IKBKE-AS1, BACH1, IL17RA, LINC00526, PPEF2, LOC401357, C1DP3,
RUVBL2, PLCD4, PAX4, LRRN4, COX5A, KRT6B, POLD3, LTA, SLA, NR1I3, RPS4X, RAB25, IMPG1, FKBP15, ATF5, LILRB4, CHCHD1, LMNB1, CCZ1, KAT5, SBF2-AS1, BOP1, MYO3B, DLX2, LRP1B,
PEG3, NKX2-6, SCYL2, ETV3, PDE6D, AGAP3, HLF, KANK1, COMTD1, PLEKHB1, ORC1, RIBC2, NXF3, FBXO25, RPL13, NOL8, RPLP2P3, SAR1B, CNTF, C14orf119, LINC00474, SMIM26, LOC402634, RAB20, CD81,
PARP2, RAP1GAP2, PLCL2, E2F5, EVL, DBN1, RRP1B, CS, FAR2P1, LOC401410, CREB3L1, LRRC49, GK, SLC27A1, RASL10A, GNL3, PJA1, C4orf54, FAM168A, PRSS33, SMN2, EAPP, AKR1B10, RNF32, SLC25A47,
NUP85, GOLGA2P2Y, MRPL37, ERMARD, HERPUD2, LOC649330, SPMIP6, CCNT1, MMGT1, LRRCC1, NCF1, SIDT1, NDUFA8, NOTO, CAPSL, FOXM1, EPX, DCST1, MEOX2, LZTS1, ECT2L, SLC25A5, MGAT3, LOC648934, BCAS4,
KNSTRN, EPM2A, MROH7, SLC12A6, RPL36AP46, FKBP9, LOC653631, ALDH7A1, SPESP1, SLC39A2, MINK1, GSTA1, PIH1D1, CHCHD3, SLC45A4, RIMS4, CDKAL1, GLIS3-AS1, DPP3, LINC01547, LOC644838, RPS9, ERBB4, CPLANE2, DHRS1,
FAM90A11, RPL21P97, BLOC1S6, AJM1, PHF13, CGN, RSPH3, ATF2, MAP1LC3A, NKX3-2, SEC23IP, POFUT2, CYP2S1, DNAJC4, CDK2AP2P3, SLBP, KDM4D, KIAA1614, TEKTIP1, CEP43, ARL14EPL, EVPL, CCDC190, KRT18P51, RBM20,
MYL10, FRY, DUX3, E2F6, SLC30A1, PABPN1L, LOC646938, FGFR2, CCDC124, SCRT1, HOXD10, NR0B2, CR1, CCND1, ARL17B, CSN1S2AP, SLC25A27, CNRIP1, MARCHF4, GLO1, QKI, ATP5F1A, SFR1, H2AC7, POLR3B,
PRDM7, SHISA8, IL4I1, RANGRF, CYP2E1, NXPH1, SORBS1, LRRC8D, FUT2, FTSJ3, PHF7, APOO, ATP8A2, CD99L2, MICOS10, NXPE2, OR5E1P, CIMAP2, COMMD3, LTBP2, ITGA7, LOC642335, LATS1, HS6ST3, AOPEP,
PPP1R2, GGA3, RPL4P5, CDHR5, ROBO3, VIRMA, PSORS1C2, FOXD4L3, MAGEH1, AKNAD1, OCEL1, SEZ6L, HIC2, BLNK, CHMP6, ANKRD40, RAVER1, FAM86B2, PYCR1, METAP2, SDAD1, HNRNPA0, MRM3, SART3, CALCOCO1,
PHF10, GRK5, PRNP, CCDC140, CTSE, PCSK2, GALNT10, KIF1C, VSIR, NAT16, KDF1, ANKDD1A, HMOX2, ARG2, SEPTIN10, LYPD8, SNIP1, CCDC177, C2CD4B, PIWIL2, LARP1BP1, FA2H, RNF216, MRPL14, SMPD1,
HS3ST1, ADAM17, AP2A2, KLF4, RPS6, LIG1, LIN9, MVB12A, MSH4, LSM4, LAMP1, ORC3, FRYL, GGH, AIDA, KANSL1-AS1, FEN1, CYB5B, MPPED1, DMTF1, KRT74, SOX12, SERINC4, RIPOR1, HGSNAT,
LAMTOR1, ME2, AMZ1, HELB, SIGLEC1, NBPF1, LOC646767, NOMO2, ERICH6B, MUC1, MTSS1, IL27, IDI1, RHOT1, LOC202181, CCDC3, PPM1M, AS3MT, APOC4, IL34, RPL10AP3, NUTM2E, ARF1, SERPINI1, MAGEA8,
ANKMY1, CDY1, NPC1L1, RUSC1, LOC441204, GSDME, MORC3, KY, POLR2F, DERL1, FITM2, LINC01120, CYB5R1, RARA, AVP, NOTCH3, RPL37P6, AKT2, CIZ1, SLC25A36, MAP3K9, DPPA4, SERPINA2, LYRM4, RPS27P10,
RAET1E, CACYBP, PRSS48, LINC02870, NUP155, DOK6, SERHL2, RFX6, PLA2G4B, CASP9, HLA-C, MORC4, COG7, CC2D1B, IFITM2, FAM13A-AS1, LTK, SMG9, SACK1F, ANO2, DNTT, KATNB1, CNTNAP5, PODXL, RFK,
BATF, MROH9, MCPH1, GEMIN5, RSL24D1P11, XTBD1, B3GNT6, SGSM2, DSCR9, ABHD16A, ENAH, RPL5, EVX2, SCHIP1, CPSF6, ACAD9, CELF5, ESYT3, FCAMR, RXRG, GYS1, PTPRN2, GSN-AS1, IHO1, LOC643888,
PLOD1, GYG2, CYP7B1, COL8A1, ABCA12, FJX1, SLC12A2-DT, AK5, CDCA2, PRDM14, CLSTN3, HELQ, COL5A2, ASPRV1, INIP, NDUFA1, FOXD4L1, MCM5, DEFB129, CCNH, MSMO1, SERPINI2, POGK, GATA3-AS1, FAAH,
DCUN1D4, PGGHG, NOL9, NKRF, GCDH, ITGA4, SLC22A10, LOC390705, RANGAP1, NUDT15, H2AP, SLC24A4, NDUFB1, EXOSC9, METRN, C17orf100, KRT79, CAMTA2, NUDT8, NHLH1, HSF5, FBXL15, YJU2, POTEA, SACM1L,
GATB, OSER1, LOC651714, PRMT5, MCM7, TEDC1, SMARCAL1, IRX3, MARK3, HADH, PLN, LPO, MOGS, ARL6IP6, PNLIPRP2, CRIP1, COX20, CELF6, IFT38, OLIG1, ESYT2, SNCAIP, CPNE8, ARL5B, PRELP,
FKBP8, HLX, LOC644172, PPP1R9B, C19orf38, ASPH, SLC25A23, CFAP57, HMHB1, MLLT11, C1orf50, CACNA1E, SNX21, PRKACG, ARFGEF3, PLEKHD1, SARS2, SNRNP35, FASTKD1, PALM2AKAP2, CSNK2A1, DGKK, HOXC8, CDK14, C9orf50,
DCST2, RPL8, COP1, DNPH1, ABO, NAPRT, OTOL1, KIF14, PHYKPL, SART1, HMGN3, HDGF, RCCD1, RAB9B, SPANXN5, NARS2, SETSIP, DIMT1, FGF20, FAR1, SNX30, CCNO, A1BG, ABTB1, RGS2,
LIPJ, MACROH2A2, SLC8B1, RPL12P8, SETDB2, KBTBD11, DSC2, ANGPTL4, PHLDB1, CEP112, KAZN, GALE, MKLN1, PVR, SPACDR, LOC650024, MSX1, LINC01548, COQ10B, PXMP4, PRECSIT, LOC402715, HSPG2, DNAH5, LINC00205,
SLC30A10, HNRNPL, LYSMD3, AKNA, PLAG1, KLF11, MYH15, BNC1, BAIAP2L1, ICMT-DT, LOC646179, KRT18P48, MAGEB4, PPIF, LOC441239, RBPJL, GRIP1, ATP6V0D2, CD300LB, CD48, DTWD2, COL5A1-AS1, BAZ2B, GFPT1, MTG2,
KAAG1, EME1, FMO3, PSMB7, CATSPER3, FAM151A, DERL3, CHTOP, CHD6, RAD51C, BTNL9, GPS1, AHRR, LY6G5B, NUP37, IGHM, MLX, GRAMD1C, CSGALNACT2, SFTPA1, RHBDL3, BTBD1, NOXO1, BARX2, NRF1,
CACNB3, SLC49A3, ERGIC2, DTL, PEX26, LCN6, PELO, LINC00479, ZFTRAF1, ATAD2, CRYGD, MRPL46, CEPT1, DPY30, BTBD7P1, HDAC8, ARHGAP8, GNAL, RFPL4A, LINC00208, CTNNBIP1, LOC653541, PRXL2A, SLC67A1, NEFM,
COA6, HOXA2, SERPINA10, MRPL21, ATP2B3, PPHLN1, LRRC14B, DOCK4, FSHR, LINC-PINT, KLHL13, EHMT1, LOC643542, FBXO31, NDFIP1, ABCE1, INAVA, CYP26A1, RNF115, MID1IP1, NKX2-3, PRAMEF19, ELAC2, WASHC2C, RREB1,
HSPA12A, MECOM, CLASRP, RSPH6A, MILR1, CTSD, KRT24, RPS6KB2, ATOH7, NR3C1, ADARB1, IGF2BP3, MTMR14, SPATA31D1, ACAA2, PWWP2A, PCDH7, RPL21P53, RBAK, ANXA10, SPDEF, ASNS, ACADS, CD83, NDUFB7,
FAM90A27P, ITGAX, B4GALT6, CUEDC1, MAP1A, EARS2, LRRC74A, GSTT2B, ARSL, SOX3, H2AC1, KIF15, LRRC23, H3C13, C3orf18, MAP3K7, MCHR1, GALNT3, C5orf47, GREP1, MIGA2, NT5DC2, PECR, RGCC, MYBBP1A,
CDH11, ALPP, MIR1915HG, APOA5, METTL9, SLC25A45, CCDC120, ARID4B, GDNF, CCDC80, GSTK1, DPT, NDFIP2, CNN3, DENND5B, SCMH1, NFATC2, IBA57-DT, CYP2J2, CDK11A, CWF19L2, RAPGEF3, RPS14P10, MKRN4P, GPBP1,
FAM117B, KICS2, PSMB4, SFSWAP, SHISA5, FAM180B, JADE1, DNAH17, MCM2, ADAT3, BRAT1, SMG6, KRTCAP2, C11orf86, ALDH18A1, HEATR6, FUBP1, ANKRD16, R3HDM4, DDX60L, MECP2, DYM, HEATR3, SIX1, MMS19,
GYPC, CBY2, PRRT4, NPAT, CCDC8, CSMD1, SEL1L3, PRR23A, FLJ45482, NUP214, GNAS, NR1H2, INTS3, C12orf42, PGBD4, MGAT4C, INPP5J, KBTBD7, REXO1, CENPO, MS4A4E, EFHD2, SLC26A5, MIA3, SPATA4,
MRGPRG, MASTL, ILDR1, ERP44, RPL23AP14, C9ORF118, SIRPB2, CYTIP, PPARA, CHRAC1, SLC44A3, RPL21P119, SDHA, HNRNPDL, MAGEB18, AGPAT2, RPH3A, MAML1, MEIS2, ACSM5, RHEB, AGPAT5, ABHD17C, CYP4F3, ALG14,
ARMC12, PTGIS, IRAG1, LIPT2, SLC25A35, IGLON5, MRPL13, MED13L, PKD2L1, SLC25A15, MKRN3, KIF25, ARL15, AP3B2, GSTA12P, CHST13, MKX, ADIRF, LOC102724631, SLC37A2, SKA2P1, FCHO1, RBMS3, PFN1P3, HYKK,
LSM7, BNIP3L, CLCN6, TAFA2, COL27A1, SHISA2, SPIN4, REL, ISCA2, CITED4, ACBD7, HS3ST2, RBM23, GAR1, LGALS16, ANKRD10, SPEG, CD34, NEK10, RNF6, SGF29, OTUD1, BCHE, DPM1, CDON,
GSG1, MAGEA10, OSBPL10, HDX, HOXD8, CORO1A, ARHGAP9, NCOA5, ADAP1, ROGDI, ARMH4, RTRAF, CCDC33, PLK1, CCNE2, SHANK2, RPS15A, CREBBP, ALDH6A1, LRRFIP2, LOC653071, SLC4A5, RNF144B, SP7, PSMB6,
LOC642441, PDK4, LOC642423, CCNB2, GOLGA8T, CMTM5, HPDL, PUF60, GSTM4, GFI1B, EXOC3L4, FAM161B, GALNT8, SCML2, GRIA4, FAM13C, PTCH2, MARCHF6, HNRNPH3, LOC645434, SLC39A7, MRPL40, MRPL55, PPA2, IDUA,
LOC646014, AKR1D1, DDX17, ASAH2B, CD28, GALT, ABCC11, INTS1, FMNL2, PRMT6, ROBO4, PGAM5, DYDC2, COX7B2, CYP19A1, CYP2F1, CRTC1, CEACAM16, CXCL16, DICER1, RGPD4, HYAL3, GOLGA6L1, RBP3, FSCN2,
SPAG11B, MYCBPAP, APLP2, ECI2, SIGLEC11, CKAP4, BMS1P1, GAGE1, CNTN1, COX5B, FGGY, GPLD1, LRRIQ3, OASL, CACNA2D3, MRPL33, ECI1, CHCT1, SLC25A10, LOC389033, SH3BP1, C20orf141, LOC285095, SEPTIN1, ITGB1BP1,
HMOX1, EEF1A1P12, ATP5F1D, CDH7, HOXC4, RPL7AP66, COL2A1, INCA1, HNRNPA1P63, BTBD16, MED26, PIANP, ANP32BP1, RSRP1, AUTS2, ABCD1P5, ITIH1, LOC100506127, MRPL15, SFT2D3, ANKLE1, PRR23B, DNAH6, SIGLEC5, MMD2,
DCTPP1, LRRC37A, KCNIP2, LOC283683, PSIP1, LNPK, PALLD, KRT80, SNX22, LYG1, CYP1A1, PIP5K1B, CLCNKB, C16orf96, IL21R, CASC2, PPFIBP1, SOX8, LDB1, ALKBH7, DRICH1, RPL37P23, ASCL4, PDE12, DMAP1,
GINS1, LINC00954, IL31RA, AK4, SIM1, BACE1, CRISPLD2, P2RX4, BHLHE41, SERPINE2, KCNG4, HMBOX1, LIMS1, CCDC154, SAGE1, CDK1, SHANK1, CTSS, RIC8B, CBFA2T2, PRICKLE2, KAT2B, LOC647208, KIF2C, DGKH,
DDB2, CYP2A6, PRKD1, PNN, LRRC7, CAMSAP2, BANF1, PDF, ATAD5, H3Y1, IL36B, ABHD6, PLD2, SPIN3, CCDC138, CBX2, AQP11, COX6B2, COMMD2, GNB5, NAA38, MTFP1, DNAJC22, PLEKHO2, LOC441081,
NDUFS3, CEP128, SAA4, PRDX3, HOXA1, ARL6IP1P2, HAUS8, ATP13A1, NKD2, CDIPT, CTAG1B, EPHB6, NEK1, IRF1, PIK3C2B, PGA5, EIF4EBP1, CCDC116, MRTFB, LARP1BP3, LINC00326, LOC644504, ARMCX6, SPIN2B, MAGI2,
IQCH, SNX15, CARNS1, METAP1D, SCARB2, ARHGAP26, MRPL42, ADAM11, ANKRD34C, LACTB2, NCBP2, CD209, CALN1, CPLANE1, ATP5MJ, CNOT11, RHPN2, PANK1, NUTM2G, KRT18, GUK1, LMAN1L, PBX4, RNF43, CELF1,
SNHG17, CSF2RB, MAP1LC3BP1, FLRT1, SPATA7, FCGR1BP, CSNK1G2, MAGT1, ARHGAP4, AKIRIN2, IGSF9B, EXOC3L1, ANKRD31, FKBP1C, OSBPL9, SHPK, IMP3, MAP7D3, RELL2, HS3ST3B1, HOXB13, DYRK1A, LOC644135, COX6B1P3, DCAF4L2,
PPP2R3A, TEX44, GNPTG, LRRC74B, ABCB7, LRCH4, FLJ36840, NINL, PEX12, FKTN, FASTK, HLA-DQB2, SERTAD1, GATA3, SEC61A2, NXT2, ACOT1, ZNG1F, MTARC1, BORCS6, LINC00303, PLVAP, CATSPER1, FPGS, FOXO4,
NLRP7, KLK3, POLM, RNF19B, PSMA2, HOPX, RAB36, CREG2, OTOA, FSIP2, KCTD16, PPP1R35, COPS8, ENAM, NSUN5, FEZ2, SOX6, CEP170B, COL12A1, FKBP2, CAMTA1, CATSPERG, HOXC11, NFKB2, MLN,
C15orf32, DISC1, LINC02906, HSPA13, COL9A2, CEP55, CCDC112, APOC3, SLC47A2, ALAD, NUP153, PPIE, POU2F3, ARHGEF40, BAG6, LMNA, ID2, SPANXN2, CCER1, KIAA0513, CBX4, IL5RA, FANCG, PCYOX1, RGS12,
RGS16, SPANXN4, NPAS1, PACRG, NPFF, DHTKD1, LINC02914, RPA3, HOATZ, RPP30, H1-2, OGDH, ATRN, PCDH17, RIGI, GRM6, ABHD1, MAP4, SLC30A4, CKAP2, KLK10, CCDC170, LETMD1, TSLIG2, BTBD17,
SDF2, CYP4F11, NOC2L, MICAL3, LOC389842, DUSP2, RDM1, GCH1, C2orf69, FCHSD2, SLC13A3, KNL1, MALSU1, RBM15, B4GALT7, KRT2, LUZP2, PLP2, METTL21C, AJAP1, CDKN2AIP, CTSL, FMN2, PATL1, SPAG6,
POGZ, MYOZ3, MRI1, SOX17, DALRD3, HUS1B, DEFB135, LOC642677, RGMB-AS1, EPAS1, PTPRN, BCR, LINC03040, PPP4R3A, PRPF8, OAT, NET1, FUT8, BHLHE22, HOXD9, APRG1, MAGI1, PDIA2, AP5Z1, COX7B,
NME2, MYCT1, SPAG7, HHIP-AS1, SKIDA1, DUSP10, CPN1, KIAA0319L, SPANXC, HEATR1, GAS6-AS1, LURAP1L, PERM1, RNF122, EBAG9, ARHGAP22, EMSY, FGA, RHOXF2B, PALMD, PPP1R3E, RPL39P21, PHLDA2, CHD5, GLTPD2,
NRBP2, DBNDD1, CD52, QTMAN, SPG11, RPL26L1, EMCN, SIM2, NCOR2, DR1, LIMD2, MOSPD1, ASCC2, LYPD1, DOT1L, FAM174A, SGO1, CDC42SE1, CLEC14A, BICDL1, PPDPFL, OTOS, CDCA3, MAGEB17, COL9A3,
EFCAB14, PAN3, NFKBID, LMLN, CCZ1B, NDUFV1, LRRK1, NUTM2D, RIPK3, RPS21, FUT4, CFAP20, MED25, COL13A1, DNAJC13, CDX1, RPS14, HEXD, ACOX3, RBM25, ERCC5, CWC27, SH2B3, ECHDC2, PTH2,
PAOX, DCUN1D2, CYSRT1, LOC646471, HLA-DMA, LINC02898, DZANK1, PRB4, CXorf65, LAMA4, NHSL1, PHOSPHO1, CRYGB, SHC4, BFSP1, PSMD11, IQCN, PRND, RPS2P12, H2BC12L, C2orf66, LINC00471, EIF4A2P4, LOC541473, PCNA,
RCE1, ETV1, RBM39, ARHGAP31, CFAP91, HLCS, SIDT2, GOLGA6L4, MYL7, SERPINB6, REEP3, RUNX1T1, PTPRO, EIF3D, AGAP7P, ADAD2, EFHC1, NDUFAB1, PABPC1L, KCTD20, GCNT2, PGAM2, FSTL5, RPL32P16, ARL9,
CLP1, ARSA, LYSMD2, FANCE, CFC1B, RSPH9, RTL10, ARHGAP11B, COA3, PRSS16, FAM167B, CYP27C1, IGF2R, GKAP1, FCER1A, AIPL1, GPSM1, ATAD1, HSD17B3, CPNE5, KLC1, SBDS, CHST10, AK3, DTX2P1-UPK3BP1-PMS2P11,
CATSPER2P1, CLEC11A, LOC442446, H2AC21, SH2D7, PGAP1, CHSY1, TOGARAM2, FBXO16, OSTN, DAP3, DHRS2, NTRK2, CADM1, CTAGE15, ACSM2B, HMGA1, CA5B, CIMIP2C, NPPB, BAX, HCG27, AMELY, MAB21L3, ATP5F1C,
OVGP1, DDX46, LOC149351, LEF1, SEMG1, IP6K3, CRACR2A, C8G, NT5C3B, CYB5D1, MAN2A1, SLC4A7, SPINDOC, JMJD4, PAK6, KASH5, FOXJ3, CEP192, MUC16, GLCCI1, HAUS1, HMGB4, DOC2B, H2BC5, FAM66E,
SLF1, POU5F1, NXPH4, PAM16, A2M, C6orf120, RTN3, EYA4, RALGAPB, AMT, SNW1, HACD2, PKIA, RIMBP3C, LOC646268, FRG2, DCD, RNF39, CREBL2, GALNT14, FLJ45513, RUFY1, GABRD, HLA-J, CYSTM1,
LOC441907, ACP7, MYBL2, DDX59, CEL, MS4A1, CBR1, CHAT, NDUFV2, NACA, NOP2, CARD19, ANXA3, FSBP, EFHC2, PRKN, WHRN, KLF1, RGS17, IRGM, SATB1, PLA2G4F, PLEKHG3, PRKCSH, CASKIN1,
DDR1, SP140, SKP2, INPP5B, SAP30, EIF3J-DT, RNF38, LOC441259, PRKDC, LINC00469, CNTN3, LOC440040, CCDC57, PINX1, RPL32, GRHL3, CERK, KDSR, AGBL3, PRPF38B, AP4S1, CIRSR, NR5A2, CAPN11, HAP1,
POLR1E, ALG8, GOLGA6D, GPRIN2, FCHSD1, NPAS4, HSH2D, POU2F2, NOMO1, ERAS, COQ6, GRIP2, DLG4, FNTA, EED, FGF13, ELAPOR1, KCTD11, DDX10, HSD17B6, LENG8, CASS4, SEMA6B, FAM99A, HOXC10,
ADCY8, AGPAT3, MAPKAPK2, PDIA3, INPP5E, PMPCA, INSYN1, LOC388553, PIGT, ARPC3, HNRNPCL1, SOX5, POFUT4, SCAI, EIF2AK4, CDRT4, H3P16, KIFC1, PAQR6, FAM135B, PSMD9, MDH2, GYS2, LOC645086, RAB3A,
LOC401002, PHAX, NUP62CL, SLC38A5, NTMT1, POLR3GL, ATG16L1, H1-9P, EMX1, PNMA6B, KLHDC8B, COA1, NRXN1, DPY19L2P4, DKKL1, LINC02145, KIAA2013, ELN, RD3, PCNX3, ACAD10, C1R, SPDYE5, LANCL1, C19orf33,
SMYD3, LIMA1, LOC646976, C11orf68, NDRG2, PRCC, CTAG2, HERC1, AKR1B15, SNPH, HTN1, DSCAML1, FCGBP, DDX53, MYLK, EIF3G, POLR2A, ECHS1, PIWIL1, PRELID2, LOC286297, SLC25A25, NTRK3, CIRBP, AMOTL1,
CDC42BPG, NCR1, NEURL4, RPS3AP20, ECHDC1, DOCK6, ARHGAP42, YJU2B, KLHL30-AS1, MIER1, LOC642643, OBI1, SGCE, IGSF3, RFESD, ACOT8, KANSL1L, RUNX2, ECT2, MSANTD4, ARID3A, JADE2, DRGX, C1orf87, KIF1B,
GMPR, CHST14, KRT17, NOMO3, KDM6A, MYPN, PGM3, MIER2, RAG2, HIBCH, G6PD, MASP2, PKP1, NDUFAF7, KIAA1328, IFT57, OGFOD2, PDE6H, BCAT2, EIF4H, FAM217A, ASB16-AS1, CPT2, CWH43, SAE1,
SOCS1, HELT, HYI, DMKN, PLPPR3, PLCH1, ARHGAP33, ERMP1, ALOX12P2, CHD3, LHFPL3-AS1, AGTRAP, GSE1, GNA14, SAMD12, COMMD9, GHRHR, EQTN, GLYCTK, RBMY1F, ANO10, GARIN1B, NDUFS2, SDE2, C6orf136,
GON7, PPFIBP2, SLC25A38P1, POLR3E, FBXO28, NFKBIB, PSMD14, MYPOP, ADAM33, MATCAP1, RSBN1L, PPIH, RIMS2, NFE2L1, HNRNPF, PSRC1, SH2B2, LETM1, MYL6B, MLLT1, RPL36P8, CEBPE, CT55, CRK, NBPF7P,
HNRNPAB, IRGQ, MRPL52, GTF2B, MEGF11, SMPD4, LYLDT1, KDM2B, LSM11, SMIM11, CIP2A, NPM2, FHIP1B, LOC727919, NPIPB3, BAD, FAM107A, LINC00842, EFCAB9, KMT2C, GCN1, CENPB, DUX4L15, NEUROG3, RNF222,
PXK, MLYCD, SCYL1, LIN37, MEDAG, PCK2, SMC1B, SEL1L, SMIM45, EIF2AK2, CIMAP1A, NCBP1, BAZ1A, BCL2, REDIC1, CLTA, PGRMC1, RBM18, RIPPLY3, CTNNB1, AGR2, LOC285484, PRSS47P, CATSPERE, AKAP8,
IQUB, DDX23, SEC61A1, LIX1L, RPL6, SLC25A21, KANK2, MRO, C6orf58, POTEE, PABPC1, FAM184A, COP1P1, ATOH1, NUP188, GALNTL5, IKZF4, KIRREL1, MCAT, PIN4, CGREF1, RPSAP48, NIPSNAP1, PRDX2, PLPPR4,
IL6ST, OFCC1, DST, RDH5, CPOX, LOC646736, OCLM, HTN3, RAB22A, FAS, ARC, LRP10, COQ8A, IFNGR2, NXF1, HS6ST2, MTERF3, MARVELD3, NRP2, SGPP1, FAM27D1, RPS27, MYCLP1, HOXA5, LINC01138,
H2BW2, AKAP17A, MCM3AP, POLR2L, MPG, AP3M2, LMOD3, AGFG2, CEP126, FAM187B, ASCC3, TMT1B, LOC440386, POLE4, AGXT, HCFC2, SCUBE1, CD55, PEX6, C8ORF60, CCDC59, SH2D3C, FDPS, BRI3BP, NLRP13,
KIN, ALMS1, FAAP100, FAM222A, DIPK1A, DNAJC28, ARHGAP6, CSRP3, MTIF2, NHS, EPOP, F11R, HES1, SCN5A, CEMP1, SLC36A4, HOXB7, H2AC12, PA2G4, PPP5C, LOC400927, APBB1IP, PANX2, RASGEF1C, H3-7,
PLCB4, SNAP47, MARVELD2, ATP6V0C, PRRT2, RHBDD1, PLD4, CASC16, ADD2, DRC3, POLR2D, NEU4, MTMR7, PAX5, LRRC19, GOT1L1, SAP30L, HOMER1, CCDC106, ABCB11, QRICH2, HROB, HOXB5, PPP1R1B, BCL6,
LRRC66, NAT10, DRAXIN, BLOC1S2, RAB15, RPS13, CCNA2, ARRDC2, FAM193B, POU4F3, CYP27B1, PEX5L, IYD, RNF113B, EIF3B, FIBP, FUOM, DAW1, RTTN, NRAS, DEPDC7, NR2F6, LOC643896, ETV3L, RPN1,
SIPA1L1, RPS28P6, AKR1C2, GLI3, ELF5, SNRNP48, SEC22B, EFNB2, SESTD1, ANTXRL, FBXO3, GCNT4, SATL1, PRH2, FAM86C2P, RIDA, LUC7L3, C16orf54, SH3GLB2, SPG7, LBX1, NOP53, MPP4, ACSBG2, FILIP1,
SETD2, FSIP1, CNTNAP4, FLT3LG, CRYZ, PAH, ATP2B1-AS1, SAMD4B, LOC442465, C6orf47, SLC35G2, RING1, ERRFI1, RPL26P32, RAPGEF1, GML, SLC22A31, MTMR10, OSBP2, MCF2L2, LGALS4, CYFIP1, OOEP, BIRC6, TSPOAP1,
MRPL49, SAXO5, CTHRC1, SPATA19, GOLGB1, PTGFRN, RAB9A, ADARB2, LOC643513, OBP2B, RUSF1, ERI2, SNX33, CORO1B, CCDC144BP, HSPB6, SCAP, FBXO44, PRAMEF15, NEDD4L, COX11, GTF3C2, APP, GARIN5B, LRRC37A5P,
PTTG2, NFATC3, RTN4R, POU3F1, PTPRA, CLDN23, SAMD14, BCLAF3, IL17RC, RRN3, MCM10, MAP4K4, PDPR, C1orf122, FRMPD4, LOC441956, PPP1R2C, FOXQ1, FHOD3, PHYHD1, LOC200726, AJUBA, GCC1, ENTR1, STPG4,
EXD1, DTNBP1, KBTBD13, CRP, H2AC19, SHPRH, SLC40A1, MUM1, ATXN3, SLCO4C1, N4BP2L1, PTPA, HDAC11, EPPK1, LIMK2, ALAS2, ABCA5, MDM4, PRKRIP1, IRX6, KLHL30, JAKMIP1, POLE, BEST2, EIF4E1B,
NHERF4, DESI2, KRTAP4-11, RGS9BP, HOXB9, NKX1-2, USF3, BTN2A1, ABRAXAS1, GAGE3, SCNN1D, MXRA5, CDK4, CIROZ, SNRK, ATP5PF, ATP2A3, COL4A1, FEV, PPFIA2, HSFY1, RPL7L1, TRIR, BMAL1, CABP1,
DTD2, LRWD1, POMZP3, WDCP, ALDH8A1, ARX, PSMB10, SNRPG, FLVCR2, HEY1, DSCC1, NAGS, BATF2, ENTPD4, INSIG1, CLDN17, MBD1, MFSD2A, LYL1, ACSL1, SDHAF3, ANXA8L1, PLIN3, NAB1, RNF19A,
ERCC2, RTL8B, RALYL, H3Y2, NCAPG, SLC39A6, BCL3, DPYSL5, CFAP90, PMFBP1, SERP2, CCT6A, GRID1, CLEC4G, CLDN12, FCRLB, SAP130, HAAO, CCDC107, HCFC1R1, MLXIPL, HNRNPC, PNLDC1, HDAC10, SLA2,
ASTE1, DMWD, SLC35H1, MROH8, ARL6, CCNYL2, KCNIP3, ADRA2C, SCNN1A, RPS15P9, MRPS15, FZD5, DOCK8-AS1, ADISSP, LOC442060, BTBD7, FERMT1, MTHFSD, DNM3, DDX55, LHX3, IHH, SLC25A34, RESP18, CHST5,
SAA1, KHDRBS1, MCM3, EYA2, DBNL, CPNE2, BPNT1, EID2B, ELAVL2, FAM20C, LINC01192, OBSCN, SLC52A2, PNISR, PNCK, MRPL2, EIF3H, SCAF8, HYPK, LOC391405, REXO1L5P, C20orf173, CCER2, DENND5A, ODAD3,
CHMP4C, MTCH1, HEATR5B, ELOVL5, MAVS, ANO1, ANKRD26, LOC653380, ARHGEF39, RPL6P1, PAF1, COL23A1, SMIM13, DNAJA3, LOC387939, BRD8, SERGEF, LOC646903, SLC39A5, NUDT16, PUS7, CDC14B, AGAP6, ADPGK, POC1A,
GNAI2, GORAB, FOXC2, RPL35A, GIMAP5, OVOL1, GAL3ST4, CARS2, ETFRF1, CSNK1G2-AS1, DCAF5, RBCK1, CCDC180, ANKRD9, SLC1A1, STPG3, PRAF2, KGD4, MARCHF11, WASHC5, HAS3, SMYD5, FLT3, RAB11FIP4, MYDGF,
PCBP4, PRKAR1B, RPS25P6, REXO6P, LRRC37A3, FAF1, CDK5RAP2, FAM78B, SLC39A11, HHATL, ORAI1, KNDC1, PSG1, AP1M1, SERPINC1, RPL12P2, CROCCP2, JAZF1, POM121L3P, GTF2H3, NTN1, FAM177A1, SALL2, ARHGAP19, CT47B1,
CCDC88C, EPYC, ISL2, HIVEP2, FSAF1, RBP4, CIMAP1B, RPL21P93, MAPKAP1, HOXC6, PXDN, AP4B1, SLC22A12, ADGRG2, JUND, NOCT, NSG2, A3GALT2, LOC285847, RPP25L, CCDC88B, CD244, SAT1, LMNTD2, SRARP,
LIAS, OXTR, KRT75, FURIN, ARID5B, PCLO, OCSTAMP, LOC649294, SERPINB1, EDRF1, ANKS4B, UQCC4, NICOL1, CASC15, GABARAPL1, SESN2, CLN5, SLC11A2, PRPF38A, FOXN4, HECW1, ATXN7, PALM3, MINPP1, HBP1,
FAM13B, EMC6, GNG13, MRPL43, CAT, DNAJC5G, CREB3L4, PUDP, MXD3, SOCS2-AS1, SNRPF, FBXO4, ARHGAP12, RNF31, CCDC85A, PCNX2, ISOC2, MMEL1, PKD1, BRF2, SIK3, KLRG2, PRR19, SAYSD1, MARF1,
CLASP2, MED15, MYOZ1, CIMAP3, HSPB1, DENND2D, AGBL5, NLRC3, ACSS1, RDH14, PIM1, AFG3L1P, FAM215B, NOP58, SPDYE3, PLXNB2, FOXN3, NR2F2, DDX27, DDX11L2, EZH1, KITLG, MAP3K2, MRPL54, CTNND1,
PYHIN1, GSTT1, BTBD8, GUF1, FAM216A, CES5A, PHETA1, LMF1, LINC01189, GTF2A2, PTCHD3P1, MTMR3, PDE6G, SMARCC2, FDXR, MACROH2A1, BACH2, PYGO2
